Organism: Mus musculus
Source: Mouse Genome Informatics, Mammalian Phenotype annotations of single-gene genotypes

Genes whose perturbation gives this phenotype (11):
- Hras (Hras proto-oncogene, GTPase): Hras<tm2Xbr>/Hras<tm2Xbr> PMID:18483625
- St14 (suppression of tumorigenicity 14 (colon carcinoma)): St14<tm1Bug>/St14<tm1Bug> PMID:12032844
- Spink5 (serine peptidase inhibitor, Kazal type 5): Spink5<tm1Hov>/Spink5<tm1Hov> PMID:15619623
- Pkp3 (plakophilin 3): Pkp3<tm1.1Fvr>/Pkp3<tm1.1Fvr> PMID:18079750
- Dsp (desmoplakin): Dsp<rul>/Dsp<rul> PMID:25659760
- Enpp1 (ectonucleotide pyrophosphatase/phosphodiesterase 1): Enpp1<asj>/Enpp1<asj>; Enpp1<asj-2J>/Enpp1<asj-2J> PMID:25479107
- Abcc6 (ATP-binding cassette, sub-family C member 6): Abcc6<tm1Jfk>/Abcc6<tm1Jfk> PMID:16135817
- Hr (Hr, lysine demethylase and nuclear receptor corepressor): Hr<Hp>/Hr<+> PMID:19513791
- Inhba (inhibin beta-A): Inhba<tm1Zuk>/Inhba<tm1Zuk> PMID:7885473
- Chuk (conserved helix-loop-helix ubiquitous kinase): Chuk<tm1Mka>/Chuk<tm1Mka> PMID:14960276
- Ctnnb1 (catenin beta 1): Ctnnb1<tm1(Nfkbia)Rsu>/Ctnnb1<+> PMID:11585809

Phenotype: abnormal vibrissa follicle morphology
any structural anomaly of one of the tubular invaginations of the epidermis enclosing the hair roots and from which grow the vibrissae located on the muzzle and face of many species
Identifier: MP:0010234
Synonyms: abnormal contour hair follicle morphology; abnormal sinus hair follicle morphology; abnormal touch hair follicle morphology
Parent terms: is a abnormal skin adnexa morphology
